# low molecular weight proteinuria with hypercalciuric nephrocalcinosis

Organism: Rattus norvegicus
Source: Rat Genome Database disease ontology annotations
Evidence codes: ISO sequence orthology

A Dent disease characterized by elevated levels of low molecular weight proteins in the urine, hypercalciuria, and nephrocalcinosis that has material basis in hemizygous or homozygous mutation in the CLCN5 gene on chromosome Xp11.22.

Genes annotated directly (1):
- Clcn5 (Cl-/H+ antiporter 5): ISO from CTD; ISO from OMIM; ISO from ClinVar PMID:10469281

Identifier: DOID:0111815
Synonyms: low molecular weight proteinuria with hypercalciuria and nephrocalcinosis
Parent terms: is a Dent disease; is a nephrocalcinosis; is a Hypercalciuria
